MKNK1 (MAPK interacting serine/threonine kinase 1)
Homo sapiens, KEA3, GTEx.coexp library

Content: genes co-expressed with the kinase across GTEx samples

Co-expressed genes (300):
TLR2 BMX TRIM27 USP15 NADK ERP27 AGTRAP SHKBP1 TYROBP VNN2 LINC01271 CIDEB RHOXF1P1 RHOG GRK6 ZNF746 SLC43A1 LRRC25 PGS1 LILRA2 PIK3CG SPINK1 RASGRP4 FRAT1 TREML3P
LYN DOK3 SIRPB1 RBPJL PROK2 LINC00243 CST7 PGAP6 NCF4-AS1 CYB5R4 SLC38A5 CELP STX3 NCF2 MYD88 FFAR2 MCEMP1 PIRAT1 NCF4 FCGR1BP EVI2B LINC00671 XKR8 PRELID1 LILRB3
TNFRSF10C ZDHHC18 LMF2 ARRB2 PRSS3 CD53 TMED11P IGSF6 GPR141 ARL11 CLEC4E CTRL NSUN7 PNLIP HRH2 C3orf86P HCG27 LINC00528 PLA2G1B LINC02285 KCNH7 RINL VIM-AS1 LINC02908 CYBC1
USB1 LINC00937 CEL SELPLG TNFSF8 GPSM3 CR1 MCTP2 CPA1 CYTH4 FGD3 VSIR ALOX5 STK16 LILRA1 TRIM25 CTRC TRABD PYGL CPB1 C1orf162 FBXW12 LPAR2 RGS19 CSF3R
GRAMD1A HCLS1 NAIP SELL ITGAX EDEM2 FCGR2A ARHGDIB MILR1 CTRB2 CXCR1 FRAT2 NFE4 B9D2 MMP25 PFKFB4 KCNE3 SLC25A45 MSL3 IRAK3 LCP1 SIGLEC9 S100Z LINC01829 LINC02649
KCNE1 AP5B1 SLA APBB1IP GAPT LILRA5 RIPOR2 TPK1 CNPY3 REM2 PNLIPRP1 FAM157A ALOX5AP AQP9 PELATON CD33 ZNF467 XPO6 RARA-AS1 TMEM71 AQP12B FCER1G PACSIN2 WAS LINC01270
CASP4 MYO1F ST20 PPP1R3D ITGAM H3-3A SIGLEC5 IL18RAP FPR2 FLOT2 S1PR4 NME8 ALPK1 IL18R1 CELA2B IRAK4 TNFSF13B PLBD1 CTRB1 CATIP-AS1 LILRB2 APOBEC3A CD300LF PSMD6-AS2 CSF2RA
CARD8-AS1 DDX60L TLR8 ADGRE2 RNF149 PLXNC1 RGL4 MXD3 KLK1 PTAFR SERPINI2 TLR6 SLC9A7P1 IFITM2 KIAA0825 NLRP12 NLRC4 ARHGAP25 CLPS VAV1 ABTB1 CFTR ALPL SPI1 HCK
IL17RA CPA2 SYCN PDX1 RPS6KA1 UBXN2B SLC22A4 KCNJ15 DYSF CELA3B TIPE2 CSF2RB TREML2 SIGLEC7 TCIRG1 DHRS12 P2RY13 SIRPB2 CELA3A FPR1 TECPR1 SIGLEC14 FUT7 RGS18 MSRB1
FYB1 RIN3 TSEN34 USP3 PSTPIP1 BST1 TBXAS1 ATF6 CKLF HAUS4 CTBS GLT1D1 C16orf54 TLR1 FKBP11 MOB3C CEACAM4 MKNK1-AS1 SLC11A1 BIN2 NFE2 IL10RB SCTR IMPDH1 RAB3D
OSCAR LINC00339 CLEC4A MPPE1 PGGHG PRSS1 FGR MAPK14 HK3 AOAH-IT1 QTGAL DHRS13 NFAM1 JAK3 THEMIS2 ADAM8 TAS2R40 CELA2A SEL1L C5AR2 GMIP PPM1M TPST2 LILRA6 MEFV
KIRREL2 SLC9A8 ADGRG3 RAB19 SAMSN1 TLR5 PEAK3 CXCR2 GCA NUDT16L2P ZNF524 SMAP2 TMEM260 APOBR GFI1 ICAM3 RAB24 AMY2B CFP GMFG PIK3CD-AS1 SLC12A9 C19orf38 STXBP2 CLEC4D
